Organism: Mus musculus
Source: miEAA, GO Annotations indirect mature

microRNAs (11):
mmu-miR-466n-5p, mmu-miR-466i-5p, mmu-miR-466k, mmu-miR-1964-5p, mmu-miR-1199-5p, mmu-miR-669m-5p, mmu-miR-466h-5p, mmu-miR-466j, mmu-miR-466l-5p, mmu-miR-466m-5p, mmu-miR-466d-5p

microRNA set: negative regulation of granulocyte colony-stimulating factor production (GO:0071656)
